negative regulation of NK T cell activation
Gallus gallus, Gene Ontology annotations

Any process that stops, prevents, or reduces the frequency, rate or extent of natural killer T cell activation.

Identifier: GO:0051134
Synonyms: down regulation of NK T cell activation; down-regulation of NK T cell activation; downregulation of NK T cell activation; negative regulation of natural killer T cell activation; negative regulation of natural T cell activation; negative regulation of NK T lymphocyte activation
Parent terms: is a negative regulation of alpha-beta T cell activation; is a regulation of NK T cell activation
Regulates: negatively regulates NK T cell activation
Child terms with annotated genes: negative regulation of NK T cell proliferation (1)
Aspect: biological process
Evidence codes: IEA electronic annotation

Genes annotated directly (1):
- LGALS3 (galectin 3): involved in, IEA

Further genes annotated to more specific terms (1):
- ZBTB7B (zinc finger and BTB domain containing 7B)
